GO term: xenobiotic transmembrane transport
Species: Mus musculus
Database: Gene Ontology annotations
Description: The process in which a xenobiotic, a compound foreign to the organism exposed to it, is transported across a membrane. It may be synthesized by another organism (like ampicilin) or it can be a synthetic chemical.
Identifier: GO:0006855
Synonyms: drug membrane transport
Parent terms: is a xenobiotic transport; is a transmembrane transport
Aspect: biological process
Evidence codes: IDA direct assay; IEA electronic annotation; ISO sequence orthology; ISS sequence or structural similarity; TAS traceable author statement

Genes annotated directly (12):
- Slc47a1 (solute carrier family 47, member 1): involved in, IDA PMID:19332510
- Abcc1 (ATP-binding cassette, sub-family C member 1): acts upstream of or within, ISS PMID:30146480
- Slc37a3 (solute carrier family 37 (glycerol-3-phosphate transporter), member 3): involved in, IDA (occurs in lysosomal membrane) PMID:29745899; IEA; ISO
- Abca3 (ATP-binding cassette, sub-family A member 3): involved in, ISS; IEA; ISO
- Slco1b2 (solute carrier organic anion transporter family, member 1b2): acts upstream of or within, IDA PMID:24755470
- Abca8b (ATP-binding cassette, sub-family A member 8b): acts upstream of or within, ISO | involved in, IEA
- Cdc50a (cell division cycle 50 P4-ATPase accessory subunit A): involved in, IEA; ISO
- Atp8b1 (ATPase, class I, type 8B, member 1): involved in, IEA; ISO
- Abcb11 (ATP-binding cassette, sub-family B member 11): involved in, ISS; ISO; IEA
- Abcc4 (ATP-binding cassette, sub-family C member 4): acts upstream of or within, TAS PMID:12499391
- Abcc3 (ATP-binding cassette, sub-family C member 3): involved in, IEA; ISO
- Atraid (all-trans retinoic acid induced differentiation factor): involved in, IDA (occurs in lysosomal membrane) PMID:29745899; IEA; ISO

Genes annotated directly: involved in, ISO; IEA (4):
Abcc2, Abcc6, Syt1, Slc19a1

Shown not to apply (1):
- Abcb4 (ATP-binding cassette, sub-family B member 4): involved in, IDA PMID:1990275
